Organism: Homo sapiens
Source: singleCellBase
Tissue: Heart

Markers, PMID 31589297 (12):
- BPGM (bisphosphoglycerate mutase)
- HBA1 (hemoglobin subunit alpha 1)
- UROD (uroporphyrinogen decarboxylase)
- HBA2 (hemoglobin subunit alpha 2)
- GYPA (glycophorin A (MNS blood group))
- HBB (hemoglobin subunit beta)
- HEMGN (hemogen)
- HBM (hemoglobin subunit mu)
- GYPB (glycophorin B (MNS blood group))
- HBG1 (hemoglobin subunit gamma 1)
- HBQ1 (hemoglobin subunit theta 1)
- HBZ (hemoglobin subunit zeta)

Cell type: Eb1, Heart
Papers: Cell atlas of the foetal Human heart and implications for autoimmune-mediated congenital heart block
